# inclusion body

Organism: Escherichia coli K-12
Source: Gene Ontology annotations
Aspect: cellular component
Evidence codes: IDA direct assay

A discrete intracellular part formed of aggregated molecules such as proteins or other biopolymers.

Genes annotated directly (1):
- dnaK (chaperone protein DnaK): part of, IDA PMID:15866952

Identifier: GO:0016234
Parent terms: is a intracellular anatomical structure
